chronic conjunctivitis
Homo sapiens, Rat Genome Database disease ontology annotations

Long term inflammation of the conjunctiva, caused by a variety of agents.

Identifier: DOID:2475
Parent terms: is a conjunctivitis
Child terms with annotated genes: allergic conjunctivitis (28)
Evidence codes: IEP expression pattern; ISO sequence orthology

Genes annotated directly (2):
- FAS (Fas cell surface death receptor): IEP PMID:9990333
- LAMP2 (lysosome associated membrane protein 2): ISO PMID:29720683

Further genes annotated to more specific terms (28):
- TGFB1 (transforming growth factor beta 1)
- IL1RN (interleukin 1 receptor antagonist)
- MUC2 (mucin 2, oligomeric mucus/gel-forming)
- CCR3 (C-C motif chemokine receptor 3)
- TLR9 (toll like receptor 9)
- MUC4 (mucin 4, cell surface associated)
- CCL7 (C-C motif chemokine ligand 7)
- OSMR (oncostatin M receptor)
- PLA2G2A (phospholipase A2 group IIA)
- IL3 (interleukin 3)
- IFNG (interferon gamma)
- IL13 (interleukin 13)
- IL1B (interleukin 1 beta)
- ICAM1 (intercellular adhesion molecule 1)
- IL4R (interleukin 4 receptor)
- ITPR1 (inositol 1,4,5-trisphosphate receptor type 1)
- CCL5 (C-C motif chemokine ligand 5)
- TNC (tenascin C)
- IL10 (interleukin 10)
- CCL2 (C-C motif chemokine ligand 2)
- CCL11 (C-C motif chemokine ligand 11)
- CYP2C19 (cytochrome P450 family 2 subfamily C member 19)
- IRF1 (interferon regulatory factor 1)
- NPSR1 (neuropeptide S receptor 1)
- MUC1 (mucin 1, cell surface associated)
- TLR4 (toll like receptor 4)
- LCK (LCK proto-oncogene, Src family tyrosine kinase)
- TLR2 (toll like receptor 2)
